2-hydroxy-ATP hydrolase activity
Rattus norvegicus, Gene Ontology annotations

Catalysis of the reaction: 2-hydroxy-ATP + H2O = 2-hydroxy-AMP + H+ + diphosphate.

Identifier: GO:0106377
Parent terms: is a nucleoside triphosphate diphosphatase activity
Aspect: molecular function
Evidence codes: IEA electronic annotation; ISO sequence orthology; ISS sequence or structural similarity

Genes annotated directly (1):
- Nudt1 (nudix hydrolase 1): enables, ISS; IEA; ISO
